# coenzyme A transmembrane transporter activity

Organism: Xenopus laevis
Source: Gene Ontology annotations
Aspect: molecular function
Evidence codes: ISS sequence or structural similarity

Enables the transfer of coenzyme A from one side of a membrane to the other. Coenzyme A, 3'-phosphoadenosine-(5')diphospho(4')pantatheine, is an acyl carrier in many acylation and acyl-transfer reactions in which the intermediate is a thiol ester.

Genes annotated directly (1):
- slc25a42.S (solute carrier family 25 member 42 S homeolog): enables, ISS

Identifier: GO:0015228
Parent terms: is a organophosphate ester transmembrane transporter activity; is a nucleobase-containing compound transmembrane transporter activity; is a sulfur compound transmembrane transporter activity
